Organism: Candida albicans SC5314
Source: Gene Ontology annotations
Aspect: molecular function
Evidence codes: IBA biological aspect of ancestor

Genes annotated directly (2):
- IDH1: enables, IBA
- IDH2: enables, IBA

GO term: isocitrate dehydrogenase (NAD+) activity
Catalysis of the reaction: isocitrate + NAD+ = 2-oxoglutarate + CO2 + NADH.
Identifier: GO:0004449
Synonyms: isocitrate dehydrogenase (NAD) activity; isocitrate:NAD+ oxidoreductase (decarboxylating); NAD dependent isocitrate dehydrogenase activity; NAD isocitrate dehydrogenase activity; NAD isocitric dehydrogenase activity; NAD-linked isocitrate dehydrogenase activity
Parent terms: is a isocitrate dehydrogenase [NAD(P)+] activity
